Organism: Homo sapiens
Source: GenCC gene-disease validity submissions

Genes (1):
- WAC (WW domain containing adaptor with coiled-coil): strong (autosomal dominant, Illumina) PMID:25356899 PMID:26264232; strong (autosomal dominant, Labcorp Genetics (formerly Invitae)) PMID:26264232 PMID:26757981; supportive (autosomal dominant, Orphanet) PMID:26264232; definitive (autosomal dominant, G2P) PMID:26264232 PMID:26757981; 1 more

Disease: DeSanto-Shinawi syndrome due to WAC point mutation
Identifier: MONDO:0014741
